Gene set: centralspindlin complex
Species: Homo sapiens
Database: Harmonizome dataset COMPARTMENTS Text-mining Protein Localization Evidence Scores
Description: A heterotetrameric protein complex playing a key role in the formation of the central spindle in mitosis. Made up of two molecules each of a mitotic kinesin (ZEN-4 in Caenorhabditis elegans or MKLP1 in mammals) and of two molecules each of a GTPase activating protein (GAP) factor (CYK-4 in Caenorhabditis elegans or MgcRacGAP in mammals). (Gene Ontology, GO_0097149)
Set type: cellular component
Association: protein-cellular component associations from automated text-mining of biomedical literature
Measurement: association by text-mining

Genes (43):
- KIF23 (kinesin family member 23)
- RACGAP1 (Rac GTPase activating protein 1)
- ECT2 (epithelial cell transforming 2)
- KRT4 (keratin 4)
- ARHGAP1 (Rho GTPase activating protein 1)
- ANLN (anillin, actin binding protein)
- SHCBP1 (SHC binding and spindle associated 1)
- TEX14 (testis expressed 14, intercellular bridge forming factor)
- CGNL1 (cingulin like 1)
- CEP55 (centrosomal protein 55)
- IQGAP3 (IQ motif containing GTPase activating protein 3)
- KIF20A (kinesin family member 20A)
- PRC1 (protein regulator of cytokinesis 1)
- AURKB (aurora kinase B)
- PLEKHG6 (pleckstrin homology and RhoGEF domain containing G6)
- ARHGAP18 (Rho GTPase activating protein 18)
- STARD13 (StAR related lipid transfer domain containing 13)
- ARHGAP5 (Rho GTPase activating protein 5)
- PLK1 (polo like kinase 1)
- IQGAP2 (IQ motif containing GTPase activating protein 2)
- CDK1 (cyclin dependent kinase 1)
- NOL3 (nucleolar protein 3)
- NUDC (nuclear distribution C, dynein complex regulator)
- CTNNA1 (catenin alpha 1)
- CUX1 (cut like homeobox 1)
- RAC3 (Rac family small GTPase 3)
- RAC1 (Rac family small GTPase 1)
- CGN (cingulin)
- WAPL (WAPL cohesin release factor)
- FMN1 (formin 1)
- ARHGEF7 (Rho guanine nucleotide exchange factor 7)
- KIF4A (kinesin family member 4A)
- ROCK2 (Rho associated coiled-coil containing protein kinase 2)
- VAMP8 (vesicle associated membrane protein 8)
- TIAM1 (TIAM Rac1 associated GEF 1)
- ROCK1P1 (Rho associated coiled-coil containing protein kinase 1 pseudogene 1)
- CDT1 (chromatin licensing and DNA replication factor 1)
- AKT1 (AKT serine/threonine kinase 1)
- IQGAP1 (IQ motif containing GTPase activating protein 1)
- CDC14A (cell division cycle 14A)
- ROCK1 (Rho associated coiled-coil containing protein kinase 1)
- INCENP (inner centromere protein)
- CDC6 (cell division cycle 6)
